# mRNA_ID1_19796622

Organism: Homo sapiens
Source: Harmonizome dataset ESCAPE Omics Signatures of Genes and Proteins for Stem Cells
Set type: PubMedID
Association: gene-PubMedID associations by PubMedID of publication reporting gene signature
Measurement: association by data aggregation

Positive association (247):
GNA14, HHIP, SUSD1, CPNE5, AVPR1A, SLC11A1, CES5A, LOC100130705, KLK10, AMPD3, CLTB, LINGO4, OR6B3, SFMBT2, OR4C11, TMPRSS5, HBE1, TMPRSS6, SLC5A1, FEZF2, NTM, KHDC1L, CALML4, RFPL4B, ALPG,
ACSM3, MYL7, PRSS46P, CCL19, CASP12, RNASE12, ALDH1A1, SLC3A1, LRRTM2, CASP14, DUOX1, ADAP1, PDGFC, NLRP9, APOL2, SLC6A1, LIM2, HHAT, CTXN3, GIMAP1, HSBP1L1, GAMT, SH2D4B, CYSRT1, LCAT,
CASP1, PAX7, ACCSL, ZIM2, SSTR2, KRTAP4-3, SLC27A5, ENDOU, GRIP2, KIF26B, MTARC1, KIAA0408, CES1, ZBTB32, C9orf152, SGMS2, FRMD4A, DNAH9, NMU, RAB7B, PIWIL2, FAM110D, TMEM253, PCDHB12, RFPL4A,
LAX1, PNPLA5, KCNQ1OT1, MALL, MAGEA9, SLC35F4, THBD, KCNJ11, C8A, NKX2-8, TIMP4, CACNA1C, CD37, SCGB1C1, EPHX2, PLA2G12B, PPM1J, GCNT3, HCK, BMP10, H1-3, CSPG5, GAST, CLDN11, LIMS2,
PLEK, CYP11A1, SEC16B, SLC16A9, OXSM, C3orf18, N4BP2L1, DRC2, GIP, MYOT, RGN, CYP4F12, HMCES, PTPN20, PRDM13, C10orf53, TNFSF18, ADGRF5, CD96, TXNDC2, LRG1, MYO1G, H3C2, DHRS2, NCF2,
HAL, MST1R, CMBL, RBM41, FANCD2OS, HES3, ROPN1, ICAM2, SKOR1, GDPD5, AQP9, SCGB3A1, FAP, VSIG2, CD79A, ABI3BP, ANKK1, GDF5, TTC22, GDAP1, HSD17B3, H2BW2, GGT5, UBE2U, CCDC28A,
ATP12A, TRIM52, BANF2, KPNA7, FBXO16, SLC60A2, TIPE2, LDLRAD4, GJB5, NPPB, PPP1R42, PTPRM, ANK1, NFIX, MRAS, P4HA3, ETNK2, TRIL, REN, SCGN, COL13A1, HOXA9, MAJIN, ATP1A4, HOXC10,
SLC51A, CCDC70, FXYD4, RHOBTB1, GABRQ, CASQ1, KLB, SV2C, HOPX, CYB5R2, FLACC1, PRKAG1, SDK1, CMTM5, NKAIN4, NOTCH4, RTL5, DYNC1I1, RANBP3L, CELF5, NHERF4, GPR137, UGT1A5, EHMT2, FGF10,
PIP4K2B, SFRP5, ASCL2, NTNG1, CST9, AKAP14, HR, UPK3B, STK33, TMT1B, SCN9A, PNLIP, OSM, ADIPOQ, ILDR1, TRPC6, HNF1A, CIMAP3, NAPSA, NANOS3, PARVB, TTLL13, ESAM, GJD2, ESRRB,
APOL6, KCNH5, LCTL, CUBN, ADH7, NKX2-2, TRIM47, COL5A2, SMYD1, TEX12, SLC38A5, CASQ2, MTCL3, CDH17, CSGALNACT1, MB21D2, TEX101, NKX6-3, HS3ST4, VSTM5, LAMA1, ALDH1A3

Negative association (341):
AADAC, AADACL2, AADAT, ABCB11, ABLIM2, ABO, ACKR4, ACP3, ADRA2A, ALK, ALOX12P2, ALX1, AMY2A, ANKS1B, ANXA10, APH1B, APLN, APOLD1, ARL6IP6, ASB4, ASPA, ASTN1, ATP10A, ATP6V1C2, ATP8A2,
B3GALNT2, B3GAT2, BRDT, BTLA, BTN1A1, BUD13, C8orf34, CACNA1G, CACNA1H, CACNB2, CAP2, CCDC136, CCDC149, CD22, CD40, CDH10, CDH3, CDH9, CDKN1C, CEMIP2, CFAP206, CFAP299, CFTR, CLCN5, CLDN1,
CLEC2L, COCH, COL25A1, COLGALT2, COPS3, CPT1B, CPVL, CXCL12, CXCL17, CYP3A7, DEFA5, DHRS3, DHRS7, DISC1, DLGAP2, DLL1, DLL3, DLL4, DMGDH, DMRT2, DMRT3, DMRTA1, DNAH2, DNTT, DPP4,
DSC2, DTD1, EGR2, ELOVL2, EMP1, EOMES, EPHA7, EYA2, F10, FABP7, FAM13A, FAM241A, FAM50B, FGA, FGF20, FGF5, FGF8, FN3K, FOXD4, FRMD4B, FSTL5, GABRA3, GAD1, GADD45G, GBP1,
GBP2, GBP3, GCM2, GFRA1, GFRA3, GNAO1, GNGT1, GPM6A, GPR156, GPR62, GPRC5C, GRB14, GRID1, GRIN1, GRM6, GUCA2A, GUCY1A1, HAS2, HECW1, HES6, HNMT, HOXA13, HOXB1, HOXB5, HOXB8,
HOXC6, HOXD13, HRK, HTR1D, HUWE1, ICA1L, ID1, ID2, ID3, ID4, IDI2, IFI35, IFIH1, IFIT1, IFNAR1, IFNB1, IGF2-AS, IGF2BP1, IL10, IL13RA1, IL15RA, IL17RB, INS, INSM1, INSR,
IQCF3, IRF1, IRF7, IRS1, IRX3, IRX5, ISG15, ITGA11, ITGAM, ITIH1, JAZF1, KCNA1, KCNA6, KCNAB3, KCNH1, KCNH8, KCNJ3, KCNS2, KDR, KIF1A, KL, KLHL29, KLK5, KRT27, LIMA1,
LMO2, LORICRIN, LRRK1, LRRN1, LTA, LY6G6E, LZTS2, MEOX1, MIAT, MIB2, MMP25, MORN1, MPP4, MS4A10, MTMR11, MTNR1B, MX2, MYO10, MYOM2, NKD1, NME5, NMI, NOVA1, NPAS2, NRXN3,
NUDT7, ONECUT1, ONECUT2, OR10H3, OR13D1, OR1N2, OR2AG2, OR4C13, OR5M11, OTX2, PARD3, PARP12, PCDH18, PCDHA8, PCDHB11, PCSK2, PDE5A, PDHX, PDK4, PDLIM3, PDZK1, PDZRN3, PDZRN4, PI16, PLCB1,
PLXNA4, POU3F1, POU3F3, PPM1E, PRICKLE1, PRICKLE2, PROC, PROKR1, PROX1, PRSS47P, PRSS51, PSMB8, PSME2, PTCHD4, PTGER3, PTGER4, PYY, RAB19, RAMP2, RASD2, RASL12, RGMB, RGS2, RGS8, RIMBP2,
RNF152, RNF180, ROR1, RPE65, RPL11, RPSA, RTF1, RTP4, RYR3, SALL2, SAMD9L, SATB1, SCNN1A, SCT, SELENOP, SEMA6A, SERPINA5, SERTM1, SFMBT1, SH2D1A, SLC16A7, SLC22A16, SLC25A30, SLC2A1, SLC34A2,
SLC35F1, SLC5A7, SLC6A3, SLC6A4, SLC8A2, SLCO1A2, SLIT2, SNAP91, SNCA, SOFU1, SOX5, SP8, SPACA4, SPEG, SPIC, SPON1, SPSB4, STK32A, STK32B, STPG3, STYK1, SYT13, SYTL2, TBX4, TCEAL6,
TEX35, TFF3, THBS4, TIPE3, TMC5, TMEFF2, TMEM100, TMEM145, TMPRSS7, TNC, TNFSF11, TNNC2, TOX3, TRAK1, TRARG1, TRIM15, TRIM36, TRIM55, TRPC3, TSPEAR, TTC7A, TXLNB, UNC5CL, UOX, USP15,
VWA5B1, VWA5B2, VWDE, WDR17, WNT5A, WNT8A, WT1, ZAR1, ZC3H12A, ZDHHC14, ZIC1, ZIC2, ZIC5, ZNF560, ZP2, ZSWIM4

Study: PMID:19796622
